Organism: Homo sapiens
Source: Enrichr library Virus-Host PPI P-HIPSTer 2020
Set type: human proteins that interact, or are predicted to interact, with a virus or viral protein
Resource: http://phipster.org/

Genes (32):
APP, BAG3, CDC23, CDK2, CHERP, CSNK2A1, CTNNB1, EP300, ESR1, FN1, GRB2, H2AC11, H2AC4, H2AC7, H2BC21, H4C1, HLA-C, NPM1, PRPF40A, SFN, SRC, TCERG1, TUBA1C, UBC, UBD,
VCAM1, YWHAB, YWHAE, YWHAG, YWHAH, YWHAQ, YWHAZ

Gene set: Human adenovirus 63 DNA-binding protein (gene: E2A)
